PPIG
Homo sapiens, miEAA, miRTarBase mature

microRNAs (38):
hsa-let-7e-5p, hsa-miR-103a-3p, hsa-miR-107, hsa-miR-130a-3p, hsa-miR-130b-3p, hsa-miR-142-5p, hsa-miR-15a-5p, hsa-miR-15b-5p, hsa-miR-16-5p, hsa-miR-186-5p, hsa-miR-195-5p, hsa-miR-301a-3p, hsa-miR-301b-3p, hsa-miR-3129-3p, hsa-miR-3133, hsa-miR-3161, hsa-miR-340-5p, hsa-miR-3616-5p, hsa-miR-3666, hsa-miR-424-5p, hsa-miR-4295, hsa-miR-4310, hsa-miR-454-3p, hsa-miR-4738-3p, hsa-miR-4795-5p,
hsa-miR-497-5p, hsa-miR-510-3p, hsa-miR-519a-3p, hsa-miR-519b-3p, hsa-miR-519c-3p, hsa-miR-525-3p, hsa-miR-5583-5p, hsa-miR-5590-3p, hsa-miR-573, hsa-miR-580-5p, hsa-miR-6507-5p, hsa-miR-6838-5p, hsa-miR-7157-5p
